GO term: cellular response to hydrogen sulfide
Species: Macaca mulatta
Database: Gene Ontology annotations
Description: Any process that results in a change in state or activity of a cell (in terms of movement, secretion, enzyme production, gene expression, etc.) as a result of a hydrogen sulfide stimulus.
Identifier: GO:1904881
Synonyms: cellular response to dihydridosulfur; cellular response to sulfane
Parent terms: is a cellular response to chemical stimulus; is a response to hydrogen sulfide
Aspect: biological process
Evidence codes: IEA electronic annotation

Genes annotated directly (1):
- KDR (kinase insert domain receptor): involved in, IEA
